Organism: Homo sapiens
Source: TransmiR v3, ChIP-seq

Level 1: binding at a predicted promoter (248):
hsa-mir-9986, hsa-mir-10399, hsa-mir-195, hsa-mir-7112, hsa-mir-181b-2, hsa-mir-3671, hsa-mir-196a-1, hsa-mir-15a, hsa-mir-10394, hsa-mir-617, hsa-mir-5189, hsa-mir-6737, hsa-mir-6076, hsa-mir-4516, hsa-mir-3913-2, hsa-mir-3178, hsa-mir-3913-1, hsa-mir-3199-1, hsa-mir-3180-3, hsa-mir-3180-5, hsa-mir-338, hsa-mir-27b, hsa-mir-12127, hsa-mir-4737, hsa-mir-3126,
hsa-mir-33b, hsa-mir-563, hsa-mir-5699, hsa-mir-6821, hsa-mir-6730, hsa-mir-5692c-2, hsa-mir-3184, hsa-mir-3200, hsa-mir-12136, hsa-mir-6784, hsa-mir-4660, hsa-mir-4322, hsa-mir-5188, hsa-mir-1225, hsa-mir-26a-2, hsa-mir-548ak, hsa-mir-12132, hsa-mir-6782, hsa-mir-642a, hsa-mir-4712, hsa-mir-1237, hsa-mir-10523, hsa-mir-6796, hsa-mir-10392, hsa-mir-1302-5,
hsa-mir-12119, hsa-mir-6073, hsa-mir-6835, hsa-mir-1206, hsa-mir-5187, hsa-mir-129-2, hsa-mir-16-1, hsa-mir-5093, hsa-mir-938, hsa-mir-1271, hsa-mir-4722, hsa-mir-449a, hsa-mir-212, hsa-mir-4733, hsa-mir-10393, hsa-mir-1302-10, hsa-mir-3688-2, hsa-mir-595, hsa-mir-3135a, hsa-mir-3675, hsa-mir-6744, hsa-mir-4520-2, hsa-mir-3613, hsa-mir-4521, hsa-mir-12115,
hsa-mir-548v, hsa-mir-5708, hsa-mir-3150b, hsa-mir-335, hsa-mir-6787, hsa-mir-5004, hsa-mir-455, hsa-mir-1207, hsa-mir-3198-1, hsa-mir-10398, hsa-mir-422a, hsa-mir-6886, hsa-mir-4754, hsa-mir-568, hsa-mir-4716, hsa-mir-548f-5, hsa-mir-604, hsa-mir-3155a, hsa-mir-10400, hsa-mir-4678, hsa-mir-3148, hsa-mir-342, hsa-mir-34a, hsa-mir-5194, hsa-mir-4714,
hsa-mir-4726, hsa-mir-5707, hsa-mir-548f-3, hsa-mir-4514, hsa-mir-1302-2, hsa-mir-634, hsa-mir-3928, hsa-mir-5693, hsa-mir-326, hsa-mir-146b, hsa-mir-107, hsa-mir-6505, hsa-mir-2682, hsa-mir-4442, hsa-mir-4256, hsa-mir-1301, hsa-mir-3661, hsa-mir-1205, hsa-mir-6131, hsa-mir-153-1, hsa-mir-4477a, hsa-mir-4734, hsa-mir-6770-2, hsa-mir-6083, hsa-mir-3960,
hsa-mir-5696, hsa-mir-486-1, hsa-mir-3529, hsa-mir-2861, hsa-mir-330, hsa-mir-23b, hsa-mir-657, hsa-mir-12133, hsa-mir-607, hsa-mir-10397, hsa-mir-1305, hsa-mir-6077, hsa-mir-24-1, hsa-mir-499b, hsa-mir-3180-2, hsa-mir-3649, hsa-mir-6529, hsa-mir-3134, hsa-mir-3622a, hsa-mir-3609, hsa-mir-5703, hsa-mir-6089-1, hsa-mir-1250, hsa-mir-4713, hsa-mir-5002,
hsa-mir-4796, hsa-mir-3180-1, hsa-mir-4437, hsa-mir-5704, hsa-mir-1199, hsa-mir-3145, hsa-mir-6842, hsa-mir-153-2, hsa-mir-3650, hsa-mir-9903, hsa-mir-4757, hsa-mir-4429, hsa-mir-3927, hsa-mir-4746, hsa-mir-12128, hsa-mir-12121, hsa-mir-4690, hsa-mir-10525, hsa-mir-4638, hsa-mir-651, hsa-mir-3124, hsa-mir-4485, hsa-mir-1302-9, hsa-mir-181a-2, hsa-mir-4767,
hsa-mir-6081, hsa-mir-197, hsa-mir-6823, hsa-mir-6745, hsa-mir-449c, hsa-mir-12130, hsa-mir-1234, hsa-mir-4669, hsa-mir-6080, hsa-mir-9851, hsa-mir-1843, hsa-mir-9898, hsa-mir-4488, hsa-mir-4731, hsa-mir-3908, hsa-mir-320e, hsa-mir-12122, hsa-mir-4466, hsa-mir-7-2, hsa-mir-8075, hsa-mir-670, hsa-mir-1184-1, hsa-mir-11401, hsa-mir-5787, hsa-mir-3915,
hsa-mir-132, hsa-mir-497, hsa-mir-6880, hsa-mir-618, hsa-mir-7-3, hsa-mir-219a-1, hsa-mir-3921, hsa-mir-564, hsa-mir-4680, hsa-mir-3975, hsa-mir-9718, hsa-mir-4728, hsa-mir-190a, hsa-mir-1538, hsa-mir-608, hsa-mir-4793, hsa-mir-3680-2, hsa-mir-3622b, hsa-mir-12135, hsa-mir-28, hsa-mir-1228, hsa-mir-885, hsa-mir-3188, hsa-mir-6511a-2, hsa-mir-6777,
hsa-mir-1285-2, hsa-mir-449b, hsa-mir-1302-3, hsa-mir-8076, hsa-mir-3183, hsa-mir-639, hsa-mir-3180-4, hsa-mir-3159, hsa-mir-101-1, hsa-mir-6129, hsa-mir-3195, hsa-mir-26a-1, hsa-mir-1179, hsa-mir-152, hsa-mir-661, hsa-mir-4522, hsa-mir-371b, hsa-mir-10395, hsa-mir-3678, hsa-mir-4999, hsa-mir-6859-2, hsa-mir-606, hsa-mir-3664

Level 2: binding at a promoter supported by high-throughput data (636):
hsa-mir-7110 hsa-mir-6084 hsa-mir-1293 hsa-mir-659 hsa-mir-4504 hsa-mir-1238 hsa-mir-1236 hsa-mir-18a hsa-mir-554 hsa-mir-3657 hsa-mir-4658 hsa-mir-4727 hsa-mir-6773 hsa-mir-1909 hsa-mir-6862-2 hsa-mir-6814 hsa-mir-658 hsa-mir-2277 hsa-mir-3940 hsa-mir-5682 hsa-mir-6882 hsa-mir-125a hsa-mir-625 hsa-mir-4326 hsa-mir-30d
hsa-mir-1914 hsa-mir-301b hsa-mir-6079 hsa-mir-4677 hsa-mir-940 hsa-mir-4786 hsa-mir-548o-2 hsa-mir-671 hsa-mir-4771-2 hsa-mir-3192 hsa-mir-491 hsa-mir-1226 hsa-mir-6844 hsa-mir-3655 hsa-mir-3170 hsa-mir-6751 hsa-mir-6869 hsa-mir-3144 hsa-mir-1227 hsa-mir-5688 hsa-mir-6792 hsa-mir-185 hsa-mir-4489 hsa-mir-6508 hsa-mir-1233-1
hsa-mir-643 hsa-mir-6852 hsa-mir-4765 hsa-mir-3610 hsa-mir-550a-1 hsa-mir-7150 hsa-mir-6831 hsa-mir-6780a hsa-mir-3936 hsa-mir-641 hsa-mir-4511 hsa-mir-6871 hsa-mir-3912 hsa-mir-1244-1 hsa-mir-3130-2 hsa-mir-4779 hsa-mir-1302-4 hsa-mir-1254-1 hsa-mir-17 hsa-mir-3646 hsa-mir-548ar hsa-mir-1255b-2 hsa-mir-6818 hsa-mir-4665 hsa-mir-4747
hsa-mir-4306 hsa-mir-4781 hsa-mir-4422 hsa-mir-562 hsa-mir-6753 hsa-mir-550a-3 hsa-mir-553 hsa-mir-6515 hsa-mir-6832 hsa-mir-6772 hsa-mir-3942 hsa-mir-769 hsa-mir-29b-2 hsa-mir-4523 hsa-mir-30b hsa-mir-6806 hsa-mir-3680-1 hsa-mir-1178 hsa-mir-19b-1 hsa-mir-6778 hsa-mir-1256 hsa-mir-601 hsa-mir-6780b hsa-mir-4448 hsa-mir-146a
hsa-mir-32 hsa-mir-4534 hsa-mir-6732 hsa-mir-1307 hsa-mir-4742 hsa-mir-6850 hsa-mir-3677 hsa-mir-6837 hsa-mir-4263 hsa-mir-942 hsa-mir-6892 hsa-mir-6506 hsa-mir-4751 hsa-mir-4676 hsa-mir-5591 hsa-mir-3158-1 hsa-mir-3193 hsa-mir-548b hsa-mir-4315-2 hsa-mir-6750 hsa-mir-6851 hsa-mir-3179-1 hsa-mir-3652 hsa-mir-548at hsa-mir-744
hsa-mir-548bb hsa-mir-6868 hsa-mir-3128 hsa-mir-548s hsa-mir-4730 hsa-mir-1181 hsa-mir-6514 hsa-mir-6770-3 hsa-mir-425 hsa-let-7g hsa-let-7a-1 hsa-mir-1273f hsa-mir-1908 hsa-mir-6124 hsa-mir-3620 hsa-mir-1276 hsa-mir-1304 hsa-mir-4308 hsa-mir-30c-1 hsa-mir-188 hsa-mir-4663 hsa-mir-7-1 hsa-mir-635 hsa-mir-4469 hsa-mir-6833
hsa-mir-1294 hsa-mir-628 hsa-mir-5584 hsa-mir-5000 hsa-mir-6874 hsa-mir-1306 hsa-mir-5091 hsa-mir-6789 hsa-mir-6781 hsa-mir-941-4 hsa-mir-1273g hsa-mir-484 hsa-mir-4499 hsa-mir-6812 hsa-mir-194-2 hsa-mir-4659a hsa-mir-22 hsa-mir-99b hsa-mir-4729 hsa-mir-627 hsa-mir-186 hsa-mir-3944 hsa-mir-3909 hsa-mir-1825 hsa-mir-500b
hsa-mir-6864 hsa-mir-6767 hsa-mir-1266 hsa-mir-208b hsa-let-7e hsa-mir-6870 hsa-mir-92a-1 hsa-mir-5096 hsa-mir-375 hsa-mir-5009 hsa-mir-6890 hsa-mir-4738 hsa-mir-1289-1 hsa-mir-4467 hsa-mir-6840 hsa-mir-4440 hsa-mir-548am hsa-mir-762 hsa-mir-611 hsa-mir-4459 hsa-mir-647 hsa-mir-7106 hsa-mir-3653 hsa-mir-1539 hsa-mir-3198-2
hsa-mir-4258 hsa-mir-4503 hsa-mir-3917 hsa-mir-6799 hsa-mir-4699 hsa-mir-6889 hsa-mir-191 hsa-mir-4709 hsa-mir-103a-2 hsa-mir-6800 hsa-mir-4795 hsa-mir-4525 hsa-mir-4691 hsa-mir-637 hsa-mir-6734 hsa-mir-378g hsa-mir-4655 hsa-mir-6775 hsa-mir-3115 hsa-mir-1303 hsa-mir-4424 hsa-mir-1292 hsa-mir-96 hsa-mir-765 hsa-mir-3176
hsa-mir-345 hsa-mir-6879 hsa-mir-760 hsa-mir-3179-4 hsa-mir-609 hsa-mir-3618 hsa-mir-8066 hsa-mir-4435-1 hsa-mir-4744 hsa-mir-7851 hsa-mir-580 hsa-mir-320a hsa-mir-4295 hsa-mir-7107 hsa-mir-339 hsa-mir-1287 hsa-mir-6834 hsa-mir-4695 hsa-mir-6790 hsa-mir-6822 hsa-mir-4458 hsa-mir-6779 hsa-mir-1248 hsa-mir-15b hsa-mir-5094
hsa-mir-3614 hsa-mir-3611 hsa-mir-3157 hsa-mir-151a hsa-mir-1277 hsa-mir-6738 hsa-mir-93 hsa-mir-621 hsa-mir-6754 hsa-mir-4748 hsa-mir-4320 hsa-mir-6804 hsa-mir-4721 hsa-mir-664b hsa-mir-6759 hsa-mir-6736 hsa-mir-6849 hsa-mir-16-2 hsa-mir-106b hsa-mir-4435-2 hsa-mir-624 hsa-mir-4644 hsa-mir-6509 hsa-mir-6854 hsa-mir-8086
hsa-mir-3142 hsa-mir-29c hsa-mir-548n hsa-mir-548d-1 hsa-mir-4745 hsa-mir-6726 hsa-mir-5690 hsa-mir-3189 hsa-mir-2467 hsa-mir-941-5 hsa-mir-558 hsa-mir-6729 hsa-mir-939 hsa-mir-5088 hsa-mir-6740 hsa-mir-626 hsa-mir-612 hsa-mir-3153 hsa-mir-8077 hsa-mir-3654 hsa-mir-5006 hsa-mir-3164 hsa-mir-5193 hsa-mir-6895 hsa-mir-8072
hsa-mir-924 hsa-mir-6501 hsa-mir-648 hsa-mir-1273d hsa-mir-340 hsa-mir-548aw hsa-mir-501 hsa-mir-6747 hsa-mir-182 hsa-mir-183 hsa-mir-941-3 hsa-mir-640 hsa-mir-6843 hsa-mir-4651 hsa-mir-3605 hsa-mir-6824 hsa-mir-6846 hsa-mir-664a hsa-mir-3140 hsa-mir-3150a hsa-mir-6873 hsa-mir-3651 hsa-mir-613 hsa-mir-4664 hsa-mir-4647
hsa-mir-766 hsa-mir-4750 hsa-mir-4782 hsa-mir-5706 hsa-mir-3191 hsa-mir-4444-1 hsa-mir-3165 hsa-mir-6743 hsa-mir-3607 hsa-mir-6894 hsa-mir-92b hsa-mir-590 hsa-mir-3199-2 hsa-mir-581 hsa-mir-1180 hsa-mir-6727 hsa-mir-5089 hsa-mir-6769a hsa-mir-4648 hsa-mir-3181 hsa-mir-4706 hsa-mir-6798 hsa-mir-6742 hsa-mir-6877 hsa-mir-6817
hsa-mir-3137 hsa-mir-6809 hsa-mir-567 hsa-mir-6758 hsa-mir-6827 hsa-let-7i hsa-mir-4642 hsa-mir-1278 hsa-mir-532 hsa-mir-6862-1 hsa-mir-103a-1 hsa-mir-600 hsa-mir-7108 hsa-mir-6888 hsa-mir-6721 hsa-mir-6816 hsa-mir-1285-1 hsa-mir-6859-1 hsa-mir-6866 hsa-mir-6770-1 hsa-mir-5001 hsa-mir-4785 hsa-mir-3064 hsa-mir-761 hsa-mir-3116-1
hsa-mir-6857 hsa-mir-941-1 hsa-mir-4685 hsa-mir-26b hsa-mir-6786 hsa-mir-3177 hsa-mir-4762 hsa-mir-4749 hsa-let-7d hsa-mir-2116 hsa-mir-548an hsa-mir-6762 hsa-mir-361 hsa-mir-6511b-2 hsa-mir-1915 hsa-mir-4657 hsa-mir-1273c hsa-mir-4434 hsa-mir-943 hsa-mir-3691 hsa-mir-6836 hsa-mir-3121 hsa-mir-5583-2 hsa-mir-500a hsa-mir-6820
hsa-mir-362 hsa-mir-3615 hsa-mir-548aa-2 hsa-mir-101-2 hsa-mir-192 hsa-mir-4777 hsa-mir-6748 hsa-mir-5010 hsa-mir-550a-2 hsa-mir-1322 hsa-mir-544b hsa-mir-3136 hsa-mir-4766 hsa-mir-638 hsa-mir-6855 hsa-mir-7974 hsa-mir-636 hsa-mir-6856 hsa-mir-4687 hsa-mir-5582 hsa-mir-593 hsa-mir-6865 hsa-mir-4800 hsa-mir-19a hsa-mir-548u
hsa-mir-4667 hsa-mir-128-1 hsa-mir-1290 hsa-mir-5047 hsa-mir-1253 hsa-mir-4797 hsa-mir-1224 hsa-mir-4720 hsa-mir-548k hsa-mir-6810 hsa-mir-6783 hsa-mir-3139 hsa-mir-555 hsa-mir-5588 hsa-mir-3662 hsa-mir-378j hsa-mir-6838 hsa-mir-320b-2 hsa-let-7f-1 hsa-mir-623 hsa-mir-6735 hsa-mir-586 hsa-mir-4724 hsa-mir-6793 hsa-mir-6785
hsa-let-7f-2 hsa-mir-5581 hsa-mir-6733 hsa-mir-6891 hsa-mir-6755 hsa-mir-937 hsa-mir-4700 hsa-mir-6848 hsa-mir-3162 hsa-mir-3658 hsa-mir-4506 hsa-mir-148b hsa-mir-95 hsa-mir-6746 hsa-mir-4707 hsa-mir-660 hsa-mir-548l hsa-mir-7161 hsa-mir-4755 hsa-mir-548a-3 hsa-mir-3941 hsa-mir-4774 hsa-mir-21 hsa-mir-1233-2 hsa-mir-578
hsa-mir-7706 hsa-mir-6717 hsa-mir-6825 hsa-mir-2110 hsa-mir-6512 hsa-mir-6807 hsa-mir-548ac hsa-mir-6797 hsa-mir-499a hsa-mir-877 hsa-mir-6839 hsa-mir-3127 hsa-mir-7113 hsa-mir-5003 hsa-mir-4315-1 hsa-mir-591 hsa-mir-3138 hsa-mir-4639 hsa-mir-130b hsa-mir-4317 hsa-mir-3132 hsa-mir-6893 hsa-mir-1255a hsa-mir-632 hsa-mir-140
hsa-mir-3679 hsa-mir-423 hsa-mir-3122 hsa-mir-4688 hsa-mir-4653 hsa-mir-6819 hsa-mir-3684 hsa-mir-6749 hsa-mir-6766 hsa-mir-8064 hsa-mir-4438 hsa-mir-1268b hsa-mir-6878 hsa-mir-502 hsa-mir-4515 hsa-mir-3173 hsa-mir-1281 hsa-mir-7109 hsa-mir-6776 hsa-mir-933 hsa-mir-30e hsa-mir-147b hsa-mir-2278 hsa-mir-4761 hsa-mir-4654
hsa-mir-1288 hsa-mir-3133 hsa-mir-4519 hsa-mir-3656 hsa-mir-588 hsa-mir-4743 hsa-mir-8055 hsa-mir-4784 hsa-mir-6861 hsa-mir-6830 hsa-mir-5585 hsa-mir-20a hsa-mir-6805 hsa-mir-1183 hsa-mir-4668 hsa-mir-3926-1 hsa-mir-559 hsa-mir-6761 hsa-mir-7704 hsa-mir-6511a-1 hsa-mir-2909 hsa-mir-548e hsa-mir-597 hsa-mir-378d-2 hsa-mir-6728
hsa-mir-6826 hsa-mir-4633 hsa-mir-6883 hsa-mir-616 hsa-mir-4498 hsa-mir-4441 hsa-mir-3916 hsa-mir-6885 hsa-mir-4635 hsa-mir-3692 hsa-mir-548al hsa-mir-941-2 hsa-mir-6739 hsa-mir-644a hsa-mir-6881 hsa-mir-7111 hsa-mir-6847 hsa-mir-4672 hsa-mir-548c hsa-mir-548aq hsa-mir-6802 hsa-mir-579 hsa-mir-6125 hsa-mir-4741 hsa-mir-1343
hsa-mir-6516 hsa-mir-6801 hsa-mir-3939 hsa-mir-4641 hsa-mir-25 hsa-mir-454 hsa-mir-6741 hsa-mir-6511b-1 hsa-mir-6853 hsa-mir-4453 hsa-mir-556 hsa-mir-4775 hsa-mir-3163 hsa-mir-4449 hsa-mir-4723 hsa-mir-6768 hsa-mir-3160-1 hsa-mir-6859-3 hsa-mir-210 hsa-mir-4804 hsa-mir-2276 hsa-mir-3146 hsa-mir-4512 hsa-mir-324 hsa-mir-6884
hsa-mir-8063 hsa-mir-1296 hsa-mir-4474 hsa-mir-5697 hsa-mir-5192 hsa-mir-922 hsa-mir-6133 hsa-mir-4473 hsa-mir-676 hsa-mir-6752 hsa-mir-33a hsa-mir-301a hsa-mir-589 hsa-mir-1204 hsa-mir-7705 hsa-mir-5090 hsa-mir-576 hsa-mir-1537 hsa-mir-5095 hsa-mir-7703 hsa-mir-98 hsa-mir-1291 hsa-mir-1302-11 hsa-mir-4479 hsa-mir-4517
hsa-mir-4285 hsa-mir-6070 hsa-mir-5687 hsa-mir-6513 hsa-mir-4470 hsa-mir-4753 hsa-mir-7976 hsa-mir-630 hsa-mir-6803 hsa-mir-4646 hsa-mir-5587

Transcription factor: ARID4A (AT-rich interaction domain 4A)
